# 4-hydroxy-2-nonenal detoxification

Organism: Homo sapiens
Source: HumanCyc, ConsensusPathDB

Genes (5):
GSTA1, GSTA5, GSTP1, GSTA4, GSTA3
